# 1-(4-((2-(2-aminopyrimidin-5-yl)-7-methyl-4-morpholinothieno(3,2-d)pyrimidin-6-yl)methyl)piperazin-1-yl)-2-hydroxypropan-1-one

Organism: Homo sapiens
Source: Harmonizome dataset CTD Gene-Chemical Interactions
Set type: chemical
Association: gene-chemical associations by manual literature curation
Measurement: association by literature curation

Genes (16):
PIK3CB, PTEN, EIF4EBP1, MTOR, PIK3CA, CCND1, PIK3CD, STK11, EGFR, PIK3CG, TSC2, ABCG2, MAPK1, PARP1, MAPK3, MCL1

Link: http://ctdbase.org/detail.go?type=chem&acc=C569670
